Relations of Homo sapiens STK11IP in MSigDB transcription factor motif sets, through Pathway Commons

STK11IP has its expression controlled by GABPB1; MYB; TCF3.